Organism: Homo sapiens
Source: ChEA3 tissue library, urinary
Content: genes co-expressed with the factor in samples of this tissue

Co-expressed genes (300):
RPS20P22, SPACA7, AC005176.2, RP11-34P1.1, XXBAC-BCX105G6.12, AC009967.3, AC010287.1, IZUMO1, RP11-229P13.2, RP11-648O15.1, NPAP1P3, TSPAN10, RPL30P11, RP5-859M6.1, AC108925.1, DUSP28, RP11-347J14.4, MTCO1P15, PLA2G2C, FBXO43, TMC1, IAPP, IDO2, RP11-820K3.3, PCDH11X,
C2orf80, AL360294.1, AC068044.1, RP11-606M12.1, HSCB, VENTXP4, ZNF7, PLCXD1, FUT2BP, GCNA, HMGB1P39, MYL10, TRAPPC5, HEATR9, TSLIG1, ING5, ZNF136, LY6G5C, RPL7AP65, LY6G5B, FTLP10, FCAR, AP006285.1, AP006285.2, PRR27,
TERB2, PDILT, DAPK2, STMND1, RP11-791G16.2, SPRYD4, PSPN, PMCHL1, GMEB1, CA5A, FANCD2OS, AC110926.4, GPN2, ORAI2, ZBTB8A, KLK10, OPA3, AC111200.2, ZNF766, RP11-449H3.1, PRXL2C, RP11-333E13.4, RP11-1016B18.1, SPATA31C1, AC073551.1,
ZNF599, MARCHF9, RPS6P20, TNFRSF9, METTL2B, DNAJC5B, AMD1P4, AC010412.1, AC022405.1, IMMP1L, RP1-296G17.3, NOL9, FAM177A1, BTBD10P2, HIF1AN, C17orf75, ARHGAP42P5, CYB561A3, KRT8P29, BPIFB5P, ART3, GCM1, APOF, C9orf85, MILR1,
YIPF4, ZNF789, ZNF713, SMAD2, COX6B2, IL40, POMT2, RSPH10B2, ZBTB25, TAS2R3, ARHGAP42P4, CHST12, RP11-266I3.1, GATD1, EIF3EP2, DZANK1, ANKLE2, RBM23, RP11-597G23.1, RP11-10G12.2, FAM131A, YWHAQP5, AP1M1, AC105339.1, SNRPD1,
RPP14, SLC35E3, PCBD2, FBXL20, TYW5, VTI1A, PNLIPP1, NDUFB4P8, TRAPPC2, GFI1B, NBR2, TBXA2R, ZNF101, GABPB2, ITGA2B, RPS18P13, MTPAP, CFAP300, LRRC36, LAT2, RPL21P135, TMPRSS7, GP1BA, UBE2L5, ZDHHC24,
AC006509.7, CEP19, AC074019.2, UBE2V2, RP11-111F16.2, TRIM73, DRC8, SPATA21, TM2D1, ST3GAL2, MRLN, ZNF445, AC013474.4, DCAF4L1, KCNK6, RP13-198D9.4, ZNF382, AC145141.1, TRIM59, STKLD1, COG8, MAGEB10, RP11-1348G14.1, SSU72, UBE2Q2P2,
AC092933.4, PSMD10P2, EXD1, C3orf70, ARL5C, TCEANC, OR1AB1P, ARPIN, SLC36A3, RP11-444E17.6, DPPA2P2, BCAS4, MTND4P30, RP5-1136G2.1, HMGB3P21, EPN1, RILPL1, ZNF90P3, C15orf40, TVP23C, AC007325.1, GNG4, MORN3, P2RX5-TAX1BP3, VHLL,
AL353898.1, NANOG, ANKRD54, WDR73, NUP210L, HEMK1, AKR1D1, TSLIG3C, AGO3, SETDB2, RP4-675G8.3, PEX26, TMEM192, MSS51, SCAND2P, CABP4, PSMD9, NT5DC3, AC016712.1, RP5-961K14.2, EMC3-AS1, ZNF383, KCNJ14, RPS27L, AL354828.2,
DNM1P38, ISLR2, RP11-286N22.8, RPL15P4, MDM4, CCDC38, TRPC5, TRIM72, RP1-258N20.3, PRAM1, GEMIN6, BRCA1, RP11-44D5.1, KLB, ZNF557, ETF1P2, TMEM68, ESCO1, RP11-231P20.2, PANO1, PRKN, HAMP, IRGQ, ABCB9, EPHA10,
BTBD18, ARMH2, CYP4F30P, MPIG6B, DNAJC7, MAST1, NEK9, CASP6, DAND5, TLCD2, PBOV1, AACS, MAP3K19, NRDE2, CYRIB, MED28, COX18, EXOSC6, MTND2P12, CRCP, CCL16, ITGB1BP2, ZNF419, GATAD1, AP5S1,
FLJ42102, PPP1R27, DHRS7B, IZUMO2, DNAAF6, METTL6, SPRED3, SWSAP1, LRIG2, PCDHA10, RP11-503N18.5, EPB41L4A, HMGB1P8, CA6, ACAN, KLHDC4, APOBEC3A, MTCO3P21, PUS1, PSTK, GP5, TTLL10, FLCN, ZNF70, RP11-270M14.1

Transcription factor: NOTO (notochord homeobox)
